protein delipidation
Mus musculus, Gene Ontology annotations

The breakage of covalent bonds to detach lipid groups from a protein.

Identifier: GO:0051697
Parent terms: is a protein modification process
Aspect: biological process
Evidence codes: IDA direct assay; IMP mutant phenotype; ISO sequence orthology; ISS sequence or structural similarity

Genes annotated directly (5):
- Atg4a (autophagy related 4A, cysteine peptidase): involved in, ISS; ISO
- Atg4b (autophagy related 4B, cysteine peptidase): involved in, IDA PMID:29458288; ISO
- Atg4c (autophagy related 4C, cysteine peptidase): involved in, ISS; ISO
- Atg4d (autophagy related 4D, cysteine peptidase): involved in, IMP PMID:33795848; ISO
- Sirt6 (sirtuin 6): involved in, ISS; ISO
